Organism: Mus musculus
Source: CellMarker 2.0
Tissue: Undefined
Condition: Melanoma

Marker genes (3):
- Cd4 (CD4 antigen): experiment (PMID 34261797)
- Foxp3 (forkhead box P3): experiment (PMID 34261797)
- Il2ra (interleukin 2 receptor, alpha chain): reported as CD25; experiment (PMID 34261797)

Cell type: Regulatory T (Treg) cell, Undefined, Melanoma
Papers: Low-dose targeted radionuclide therapy renders immunologically cold tumors responsive to immune checkpoint blockade. Science translational medicine 2021 (PMID 34261797)
